Gene set: regulation of vasculature development
Species: Homo sapiens
Database: Harmonizome dataset GO Biological Process Annotations 2023
Description: Any process that modulates the frequency, rate or extent of vasculature development. (Gene Ontology, GO_1901342)
Link: http://amigo.geneontology.org/amigo/term/GO_1901342
Set type: biological process
Association: gene-biological process associations from curated gene annotations
Measurement: association by literature curation

Genes (31):
ADGRA2, BMPER, CCM2, CTNNB1, CXCL13, EGLN1, EMP2, EPHA2, ERBB2, ETS1, FGF2, GPNMB, HMOX1, HTATIP2, IL6, KRIT1, KRT1, LEP, NF1, OR10J5, PDCD10, PIK3CG, PLXND1, RAPGEF3, RNH1,
SFRP1, SP100, TSPAN12, VASH1, VASH2, WARS1
